Phenotype: Inflammatory myopathy
Species: Homo sapiens
Database: Human Phenotype Ontology gene annotations
Description: Chronic muscle inflammation accompanied by muscle weakness.
Identifier: HP:0009071
Parent terms: is a Myopathy

Genes with this phenotype in their diseases (4):
- MATR3 (matrin 3): Vocal cord and pharyngeal distal myopathy (ORPHA:600)
- CAV3 (caveolin 3): isolated elevated serum creatine phosphokinase levels (OMIM:123320)
- CD40LG (CD40 ligand): hyper-IgM syndrome type 1 (OMIM:308230, 1/1)
- UBA1 (ubiquitin like modifier activating enzyme 1): Infantile-onset X-linked spinal muscular atrophy (ORPHA:1145, frequent)
